Organism: Drosophila melanogaster
Source: FlyEnrichr library GO Biological Process 2018
Set type: genes annotated to a Gene Ontology biological process

Genes (36):
APC4, bard, CG10516, CG11044, CG15412, CG15814, CG30466, CG32085, CG34025, CG5823, cort, Fbxo42, fzr2, Hecw, ida, mr, Nedd4, Prosalpha3T, Prosbeta1, Prosbeta2, Prosbeta3, Prosbeta4, Prosbeta5, Prosbeta5R1, Prosbeta5R2,
Prosbeta6, Prosbeta7, Rpn12R, Rpt6R, RYBP, Sec13, slmb, Ubc7, Ube3a, wech, Yod1

Set: CG10694
